chemical compound accumulation: decreased (sphinganine)
Saccharomyces cerevisiae S288C, Saccharomyces Genome Database phenotype annotations

Parent terms: is a chemical compound accumulation: decreased

Genes whose perturbation gives this phenotype (3):
- MDM1 (Mdm1p): null, classical genetics, synthetic complete (SCD), significant reduction in the abundance of DHS, a long chain base, and the phosphorylated derivative  PMID:42202073
- SWI4 (SBF complex DNA-binding subunit SWI4): null, classical genetics, alpha factor block release, significant reduction in the levels of dihydrosphingosine throughout the cell cycle similar to treat PMID:34062255
- YPK1 (serine/threonine protein kinase YPK1): null, classical genetics, significant reduction in dihydrosphingosine levels PMID:26634277
